# Decreased Tongue Size MP:0009907

Organism: Mus musculus
Source: Enrichr library MGI Mammalian Phenotype Level 4 2024
Set type: genes associated with a phenotype
Resource: http://www.informatics.jax.org/

Genes (14):
- Dpp9 (dipeptidylpeptidase 9)
- Six1 (sine oculis-related homeobox 1)
- Ehbp1l1 (EH domain binding protein 1-like 1)
- Cilk1 (ciliogenesis associated kinase 1)
- Met (met proto-oncogene, receptor tyrosine kinase)
- Rspo2 (R-spondin 2)
- Cacna1s (calcium channel, voltage-dependent, L type, alpha 1S subunit)
- Tmem107 (transmembrane protein 107)
- Wnt5a (WNT family member 5A)
- Tgfbr3 (transforming growth factor, beta receptor III)
- Bnc2 (basonuclin zinc finger protein 2)
- Satb2 (special AT-rich sequence binding protein 2)
- Rpgrip1l (Rpgrip1-like)
- Ift27 (intraflagellar transport 27)
